# BMP signaling pathway

Organism: Homo sapiens
Source: miEAA, miRPathDB GO Biological process mature

microRNAs (15):
- hsa-let-7a-3p
- hsa-miR-146a-5p
- hsa-miR-155-5p
- hsa-miR-200b-3p
- hsa-miR-200c-3p
- hsa-miR-203a-3p
- hsa-miR-205-5p
- hsa-miR-22-3p
- hsa-miR-222-3p
- hsa-miR-27a-3p
- hsa-miR-34a-3p
- hsa-miR-34c-5p
- hsa-miR-452-5p
- hsa-miR-497-5p
- hsa-miR-503-5p
